Organism: Homo sapiens
Source: Human Phenotype Ontology gene annotations

Genes with this phenotype in their diseases (2):
- TNPO3 (transportin 3): autosomal dominant limb-girdle muscular dystrophy type 1F (OMIM:608423, 20/20)
- SLC6A8 (solute carrier family 6 member 8): creatine transporter deficiency (OMIM:300352, 1/1)

Phenotype: Elevated circulating creatine concentration
An elevation above the normal range of creatine in the blood circulation.
Identifier: HP:0034291
Parent terms: is a Abnormal circulating creatine concentration
